# RP11-21I10.2

Organism: Homo sapiens
Source: miEAA, NPInter mature

microRNAs (1):
- hsa-miR-106a-3p
